dextromethorphan
Homo sapiens, DrugCentral

Targets (7):
- GRIN2C (glutamate ionotropic receptor NMDA type subunit 2C): blocker; pIC50 6.33; ion channel
- SLC22A1 (solute carrier family 22 member 1): pIC50 4.98; transporter
- TAS2R46 (taste 2 receptor member 46): pEC50 4.51; gpcr
- SLC6A4 (solute carrier family 6 member 4): pKi 8.842; transporter
- GRIN3A (glutamate ionotropic receptor NMDA type subunit 3A): antagonist; pIC50 5.699; ion channel
- SIGMAR1 (sigma receptor chaperone 1): agonist; pD2 6.458; membrane receptor
- CYP2D6 (cytochrome P450 family 2 subfamily D member 6 (gene/pseudogene)): pKs 4.48; enzyme
